L-leucine catabolic process
Mus musculus, Gene Ontology annotations

The chemical reactions and pathways resulting in the breakdown of L-leucine.

Identifier: GO:0006552
Synonyms: L-leucine breakdown; L-leucine catabolism; L-leucine degradation
Parent terms: is a L-leucine metabolic process; is a branched-chain amino acid catabolic process; is a proteinogenic amino acid catabolic process
Aspect: biological process
Evidence codes: IBA biological aspect of ancestor; IDA direct assay; IEA electronic annotation; IGI genetic interaction; IMP mutant phenotype; ISO sequence orthology; ISS sequence or structural similarity

Genes annotated directly (12):
- Ivd (isovaleryl coenzyme A dehydrogenase): involved in, IDA PMID:6304077; ISS; IBA; IEA; 1 more
- Mccc2 (methylcrotonoyl-Coenzyme A carboxylase 2 (beta)): involved in, IMP PMID:41013574; IGI with Vhl PMID:41435818; IBA; IEA; 1 more
- Bcat1 (branched chain aminotransferase 1, cytosolic): involved in, IDA PMID:14755340; IEA
- Dbt (dihydrolipoamide branched chain transacylase E2): involved in, IMP PMID:16579849
- Hmgcl (3-hydroxy-3-methylglutaryl-Coenzyme A lyase): involved in, IMP PMID:36228350; IBA
- Bcat2 (branched chain aminotransferase 2, mitochondrial): involved in, IMP PMID:14755340; IEA
- Bckdha (branched chain ketoacid dehydrogenase E1, alpha polypeptide): involved in, IMP PMID:31435015; IDA PMID:6304077
- Bckdhb (branched chain ketoacid dehydrogenase E1, beta polypeptide): involved in, IMP PMID:31435015; IDA PMID:6304077
- Bckdk (branched chain ketoacid dehydrogenase kinase): involved in, ISO; IEA
- Auh (AU RNA binding protein/enoyl-coenzyme A hydratase): involved in, IEA; ISO; ISO PMID:12434311
- Mccc1 (methylcrotonoyl-Coenzyme A carboxylase 1 (alpha)): involved in, IMP PMID:41013574; IGI with Vhl PMID:41435818; IEA
- Hmgcll1 (3-hydroxymethyl-3-methylglutaryl-Coenzyme A lyase-like 1): involved in, IBA
